# negative regulation of VCP-NPL4-UFD1 AAA ATPase complex assembly

Organism: Rattus norvegicus
Source: Gene Ontology annotations
Aspect: biological process
Evidence codes: IBA biological aspect of ancestor; IDA direct assay

Any process that stops, prevents or reduces the frequency, rate or extent of VCP-NPL4-UFD1 AAA ATPase complex assembly.

Genes annotated directly (1):
- Svip (small VCP interacting protein): involved in, IDA PMID:17000876; IBA

Identifier: GO:1904240
Synonyms: down regulation of p97-Ufd1-Npl4 complex assembly; down regulation of p97-Ufd1-Npl4 complex formation; down regulation of VCP-NPL4-UFD1 AAA ATPase complex assembly; down regulation of VCP-NPL4-UFD1 AAA ATPase complex formation; down-regulation of p97-Ufd1-Npl4 complex assembly; down-regulation of p97-Ufd1-Npl4 complex formation
Parent terms: is a negative regulation of protein-containing complex assembly; is a regulation of VCP-NPL4-UFD1 AAA ATPase complex assembly
Regulates: negatively regulates VCP-NPL4-UFD1 AAA ATPase complex assembly
